Organism: Homo sapiens
Source: GenCC gene-disease validity submissions

Genes (1):
- TMEM163 (transmembrane protein 163): limited (autosomal dominant, Ambry Genetics); moderate (autosomal dominant, Ambry Genetics); strong (autosomal dominant, Labcorp Genetics (formerly Invitae)) PMID:35455965 PMID:35953447; moderate (autosomal dominant, G2P) PMID:35455965 PMID:35953447; 1 more

Disease: leukodystrophy, hypomyelinating, 25
Identifier: MONDO:0859378
